microRNA set: positive regulation of muscle hyperplasia (GO:0014739)
Species: Homo sapiens
Database: miEAA, GO Annotations indirect mature

microRNAs (1):
hsa-miR-375-3p
